Transcription factor: IRF4 (interferon regulatory factor 4)
Species: Homo sapiens
Database: TransmiR v3, ChIP-seq

Level 1: binding at a predicted promoter (275):
hsa-let-7a-2, hsa-let-7c, hsa-mir-100, hsa-mir-10395, hsa-mir-10396a, hsa-mir-10396b, hsa-mir-10397, hsa-mir-10399, hsa-mir-10401, hsa-mir-10526, hsa-mir-10a, hsa-mir-11400, hsa-mir-1180, hsa-mir-12123, hsa-mir-12130, hsa-mir-12136, hsa-mir-1229, hsa-mir-1234, hsa-mir-1244-1, hsa-mir-1252, hsa-mir-125b-1, hsa-mir-125b-2, hsa-mir-1260b, hsa-mir-129-2, hsa-mir-1293,
hsa-mir-1296, hsa-mir-1302-10, hsa-mir-1302-3, hsa-mir-1302-8, hsa-mir-1303, hsa-mir-141, hsa-mir-146b, hsa-mir-151a, hsa-mir-1537, hsa-mir-1538, hsa-mir-17, hsa-mir-181c, hsa-mir-181d, hsa-mir-1843, hsa-mir-18a, hsa-mir-1913, hsa-mir-196a-1, hsa-mir-197, hsa-mir-19a, hsa-mir-19b-1, hsa-mir-200c, hsa-mir-208a, hsa-mir-20a, hsa-mir-219a-1, hsa-mir-23a,
hsa-mir-24-2, hsa-mir-2467, hsa-mir-2681, hsa-mir-27a, hsa-mir-28, hsa-mir-296, hsa-mir-298, hsa-mir-29b-2, hsa-mir-29c, hsa-mir-3064, hsa-mir-30a, hsa-mir-30b, hsa-mir-30d, hsa-mir-3122, hsa-mir-3128, hsa-mir-3130-2, hsa-mir-3133, hsa-mir-3137, hsa-mir-3145, hsa-mir-3148, hsa-mir-3155a, hsa-mir-3159, hsa-mir-3183, hsa-mir-3184, hsa-mir-3193,
hsa-mir-3198-1, hsa-mir-3202-2, hsa-mir-320e, hsa-mir-330, hsa-mir-335, hsa-mir-33b, hsa-mir-3609, hsa-mir-3610, hsa-mir-3648-1, hsa-mir-3648-2, hsa-mir-3650, hsa-mir-3652, hsa-mir-3654, hsa-mir-3658, hsa-mir-3660, hsa-mir-3675, hsa-mir-3679, hsa-mir-3680-2, hsa-mir-3907, hsa-mir-3927, hsa-mir-3928, hsa-mir-3940, hsa-mir-3941, hsa-mir-3945, hsa-mir-3975,
hsa-mir-3976, hsa-mir-422a, hsa-mir-4256, hsa-mir-4265, hsa-mir-4267, hsa-mir-4269, hsa-mir-4270, hsa-mir-4276, hsa-mir-4278, hsa-mir-4280, hsa-mir-4284, hsa-mir-4288, hsa-mir-4317, hsa-mir-4324, hsa-mir-4329, hsa-mir-4425, hsa-mir-4432, hsa-mir-4433a, hsa-mir-4437, hsa-mir-4439, hsa-mir-4440, hsa-mir-4441, hsa-mir-4451, hsa-mir-4452, hsa-mir-4457,
hsa-mir-4470, hsa-mir-4471, hsa-mir-4477a, hsa-mir-4477b, hsa-mir-4481, hsa-mir-4486, hsa-mir-4493, hsa-mir-4496, hsa-mir-4499, hsa-mir-4505, hsa-mir-4507, hsa-mir-4511, hsa-mir-4514, hsa-mir-4515, hsa-mir-4518, hsa-mir-4522, hsa-mir-4525, hsa-mir-4526, hsa-mir-4530, hsa-mir-4537, hsa-mir-4538, hsa-mir-4539, hsa-mir-4632, hsa-mir-4640, hsa-mir-4645,
hsa-mir-4647, hsa-mir-4650-1, hsa-mir-4652, hsa-mir-4654, hsa-mir-4655, hsa-mir-4659b, hsa-mir-4660, hsa-mir-4662b, hsa-mir-4666a, hsa-mir-4668, hsa-mir-4672, hsa-mir-4674, hsa-mir-4680, hsa-mir-4687, hsa-mir-4703, hsa-mir-4705, hsa-mir-4707, hsa-mir-4708, hsa-mir-4712, hsa-mir-4736, hsa-mir-4746, hsa-mir-4749, hsa-mir-4756, hsa-mir-4761, hsa-mir-4776-2,
hsa-mir-4782, hsa-mir-4796, hsa-mir-4801, hsa-mir-4803, hsa-mir-483, hsa-mir-492, hsa-mir-4999, hsa-mir-5010, hsa-mir-5047, hsa-mir-5087, hsa-mir-5188, hsa-mir-5190, hsa-mir-5197, hsa-mir-548a-2, hsa-mir-548at, hsa-mir-548h-2, hsa-mir-548o, hsa-mir-548s, hsa-mir-554, hsa-mir-556, hsa-mir-5571, hsa-mir-5585, hsa-mir-5586, hsa-mir-568, hsa-mir-5684,
hsa-mir-5690, hsa-mir-5692b, hsa-mir-5696, hsa-mir-5698, hsa-mir-5700, hsa-mir-5704, hsa-mir-5706, hsa-mir-582, hsa-mir-591, hsa-mir-603, hsa-mir-6090, hsa-mir-6132, hsa-mir-619, hsa-mir-624, hsa-mir-626, hsa-mir-627, hsa-mir-629, hsa-mir-649, hsa-mir-6505, hsa-mir-6512, hsa-mir-6529, hsa-mir-659, hsa-mir-661, hsa-mir-663a, hsa-mir-670,
hsa-mir-6722, hsa-mir-6724-1, hsa-mir-6724-2, hsa-mir-6724-3, hsa-mir-6724-4, hsa-mir-6728, hsa-mir-6731, hsa-mir-6753, hsa-mir-6769b, hsa-mir-6771, hsa-mir-6775, hsa-mir-6777, hsa-mir-6784, hsa-mir-6791, hsa-mir-6796, hsa-mir-6806, hsa-mir-6827, hsa-mir-6831, hsa-mir-6835, hsa-mir-6843, hsa-mir-6847, hsa-mir-6853, hsa-mir-6859-2, hsa-mir-6860, hsa-mir-6862-2,
hsa-mir-6863, hsa-mir-6894, hsa-mir-6895, hsa-mir-7-1, hsa-mir-7-3, hsa-mir-7151, hsa-mir-760, hsa-mir-7843, hsa-mir-7846, hsa-mir-7850, hsa-mir-7973-2, hsa-mir-8065, hsa-mir-8071-1, hsa-mir-8072, hsa-mir-8075, hsa-mir-8078, hsa-mir-8079, hsa-mir-8089, hsa-mir-874, hsa-mir-920, hsa-mir-922, hsa-mir-92a-1, hsa-mir-936, hsa-mir-9898, hsa-mir-99a

Level 2: binding at a promoter supported by high-throughput data (114):
hsa-mir-6789, hsa-mir-3939, hsa-mir-5697, hsa-mir-548u, hsa-mir-1227, hsa-mir-3157, hsa-mir-3162, hsa-mir-7847, hsa-mir-658, hsa-mir-6729, hsa-mir-5094, hsa-mir-3142, hsa-mir-6885, hsa-mir-6776, hsa-mir-6859-3, hsa-mir-5009, hsa-mir-7851, hsa-mir-600, hsa-mir-6879, hsa-mir-4744, hsa-mir-4453, hsa-mir-555, hsa-mir-6797, hsa-mir-548aw, hsa-mir-1278,
hsa-mir-4753, hsa-mir-6133, hsa-mir-4688, hsa-mir-4727, hsa-mir-4730, hsa-mir-3614, hsa-mir-548v, hsa-mir-1909, hsa-mir-3173, hsa-mir-454, hsa-mir-1302-11, hsa-mir-6816, hsa-mir-6891, hsa-mir-6849, hsa-mir-3684, hsa-mir-3176, hsa-mir-30c-1, hsa-mir-6856, hsa-mir-6878, hsa-mir-1290, hsa-mir-6848, hsa-mir-6125, hsa-mir-3912, hsa-mir-7111, hsa-mir-569,
hsa-mir-4804, hsa-mir-3198-2, hsa-mir-5587, hsa-mir-3165, hsa-mir-4485, hsa-mir-301a, hsa-mir-588, hsa-mir-29a, hsa-mir-632, hsa-mir-423, hsa-mir-762, hsa-mir-6832, hsa-mir-4673, hsa-mir-30e, hsa-mir-571, hsa-mir-455, hsa-mir-4695, hsa-mir-638, hsa-mir-4438, hsa-mir-383, hsa-mir-8066, hsa-mir-4435-2, hsa-mir-4748, hsa-mir-6790, hsa-mir-548al,
hsa-mir-3146, hsa-mir-4651, hsa-mir-4424, hsa-mir-6877, hsa-mir-4435-1, hsa-mir-1255a, hsa-mir-4448, hsa-mir-593, hsa-mir-3115, hsa-mir-146a, hsa-mir-4781, hsa-mir-6742, hsa-mir-637, hsa-mir-1276, hsa-mir-1200, hsa-mir-6737, hsa-mir-3140, hsa-mir-3121, hsa-mir-6824, hsa-mir-6793, hsa-mir-6766, hsa-mir-1248, hsa-mir-3910-2, hsa-mir-548d-1, hsa-mir-29b-1,
hsa-mir-3192, hsa-mir-6755, hsa-mir-761, hsa-mir-5091, hsa-mir-4506, hsa-mir-6892, hsa-mir-6844, hsa-mir-147b, hsa-mir-939, hsa-mir-155, hsa-mir-33a, hsa-mir-5006, hsa-mir-4295, hsa-mir-7110
